# GOBP_HOST_MEDIATED_SUPPRESSION_OF_VIRAL_TRANSCRIPTION

Organism: Mus musculus
Source: MSigDB 2026.2.Mm, GO biological process

host-mediated suppression of viral transcription

Members (12):
Brd4, Ccl3, Ccl5, Hdac1, Hmga2, Inpp5k, Jun, Pou2f3, Rest, Tardbp, Tfap4, Zfp639

Exact source: GO:0043922
